Organism: Homo sapiens
Source: Harmonizome dataset COSMIC Cell Line Gene Mutation Profiles
Set type: cell line
Association: gene-cell line associations by mutation of gene in cell line
Measurement: gene mutation by data aggregation

Genes (286):
A2M, ABLIM1, ABRAXAS1, ACAP2, ACSL6, ADAMTSL3, ADAMTSL4, ADGRV1, AGFG1, AKR1C4, ALDH1L2, ALMS1, ALPI, ANKMY1, ANKRD11, ANKRD24, ANKRD35, APBA1, ARHGAP10, ARHGAP39, ARNT2, ASPM, ATG13, ATP12A, ATP13A5,
ATP2B3, ATP7B, ATP8B2, ATP9B, AUTS2, BLTP3A, BRPF3, BTBD16, C1QTNF2, C2CD2, C4BPA, CACNA2D3, CALR, CCDC136, CCDC144A, CCDC159, CCDC88A, CCNL2, CD5, CDC16, CDH15, CHD4, CHRM1, CIMAP1D, CLDN1,
CLSTN2, CNKSR3, CNST, CNTNAP2, COL1A2, COL20A1, COL27A1, COL6A6, CP, CREBBP, CRTC2, CSF1, CSHL1, CUL9, CYP27C1, CYP2S1, DACT1, DAP3, DAPK3, DAXX, DCST2, DNAH6, DNAH7, DNAI4, DNM1L,
DRD1, DYNC2I2, DYSF, ECPAS, ELSPBP1, ENPP5, EPB41L4A, ERN1, EXPH5, FAM135B, FAM161A, FBN1, FCHSD2, FCRL2, FES, FLG, FMN2, GNA12, GNPAT, GRID2IP, GRIP2, GRK5, GSAP, GSDMA, HAPLN1,
HAPLN3, HEG1, HLA-C, HOXA1, HRNR, HTR3E, HYDIN, IARS1, IFNA4, INTS10, IPO13, IRX1, IRX4, JDP2, KCNU1, KDM1A, KIAA1549, KIAA1671, KIF20B, KIF21A, KMT2C, KMT2E, KRT83, KSR2, LAMA2,
LAMA3, LCE2B, LEP, LMAN2L, LPL, LRIG1, LRIG2, LRP2, LRP3, LRRC8D, LRRIQ4, MAG, MAN2C1, MBD4, MED15, MEPCE, MRPL28, MT1G, MTDH, MTMR7, MUC12, MUC4, MYBPC3, MYH15, MYH7,
MYO10, MYO16, MYO1D, MYO7A, MYOCD, NACA, NBEAL1, NCKAP1, NDE1, NDST4, NELFA, NELFE, NFKBIA, NHSL1, NIPSNAP3A, NKAPL, NOB1, NPIPB15, NRP1, OLFM3, OR4A13P, OR4C5, OR51A2, OR51T1, OR5B3,
OR6P1, PALMD, PANK3, PANK4, PAPLN, PARP12, PCDHB12, PCED1A, PCSK7, PDE4C, PDE4DIP, PDE6C, PGAP1, PGAP2, PGLYRP3, PIK3C2A, PITPNM3, PKD1, PLEC, PLOD1, PLSCR5, PPT2, PSG8, PSMB3, PSTPIP1,
PTPRU, RAB11B, RAPGEF1, RASGRP4, RASSF5, RIOK2, RNF43, ROS1, RPL10A, RPLP0, RTL9, RUBCN, SAMD4A, SAMD9L, SELL, SETD5, SI, SIPA1L3, SKOR1, SLC15A2, SLC20A2, SLC24A2, SLC26A4, SLC26A8, SLC28A3,
SLC37A1, SLC44A1, SLC44A2, SLC4A5, SLC5A8, SMC4, SMG5, SNTG1, SPATS2, SPOCD1, SRC, SRRM1, ST18, ST6GALNAC1, STAB1, STMN4, SULT1C3, SUSD3, SYNE1, SYNJ1, SYT6, TAFA4, TAS2R43, TBCD, TCHH,
TDH, TGDS, THBS2, THRB, TIA1, TLN2, TMEM132D, TOP3A, TRIM22, TRIM5, TRIOBP, TRPM1, TRPM4, TTC28, TTN, TUBG2, TXNDC16, UBA6, UBQLN4, USHBP1, USP19, VCAN, WDR27, XPO4, ZBTB49,
ZDHHC14, ZNF106, ZNF217, ZNF395, ZNF43, ZNF461, ZNF551, ZNF664, ZNF76, ZSCAN1, ZSCAN20

Gene set: CHP-126
Human neuroblastoma cell line. (BRENDA Tissue and Enzyme Source Ontology, BTO_0005254)
